inositol metabolic process (GO:0006020)
Rattus norvegicus, miEAA, GO Annotations indirect mature

microRNAs (1):
- rno-miR-132-3p
